microRNA set: ARID2
Species: Homo sapiens
Database: miEAA, NPInter precursor

microRNAs (5):
- hsa-mir-206
- hsa-mir-196a-2
- hsa-mir-6766
- hsa-mir-122
- hsa-mir-98
